# Large elbow

Organism: Homo sapiens
Source: Human Phenotype Ontology gene annotations

Abnormal increased size of the elbow joint.

Genes with this phenotype in their diseases (2):
- GALNS (galactosamine (N-acetyl)-6-sulfatase): mucopolysaccharidosis type 4A (OMIM:253000)
- SLC13A1 (solute carrier family 13 member 1): hyposulfatemia with skeletal dysplasia (OMIM:621654, 1/1)

Identifier: HP:0030865
Synonyms: Prominent elbow
Parent terms: is a Abnormal elbow morphology
